KDM2B (lysine demethylase 2B) (part 3 of 4)
Homo sapiens, TFLink, small- and large-scale evidence

Targets, continued:
MRPL51, MRPL52, MRPL53, MRPL54, MRPL55, MRPL57, MRPL58, MRPL9, MRPS10, MRPS11, MRPS12, MRPS14, MRPS15, MRPS16, MRPS17, MRPS18A, MRPS18B, MRPS18C, MRPS2, MRPS21, MRPS22, MRPS23, MRPS24, MRPS25, MRPS26,
MRPS27, MRPS28, MRPS30, MRPS31, MRPS33, MRPS34, MRPS35, MRPS5, MRPS6, MRPS7, MRPS9, MRRF, MRS2, MRTFA, MRTFB, MRTO4, MS4A14, MS4A6E, MS4A7, MSANTD2, MSANTD3, MSANTD4, MSC, MSH2, MSH3,
MSH5, MSH6, MSI1, MSI2, MSL1, MSL2, MSL3, MSLNL, MSMO1, MSMP, MSN, MSRA, MSRB1, MSRB3, MST1, MST1R, MSTO1, MSX1, MSX2, MT-ND1, MT-ND2, MT-ND3, MT-ND4, MT-ND4L, MT-ND6,
MT1A, MT1E, MT1F, MT1G, MT1H, MT1M, MT1X, MT2A, MT3, MTA1, MTA2, MTA3, MTAP, MTARC1, MTBP, MTCH1, MTCH2, MTCL1, MTCL2, MTCL3, MTCP1, MTDH, MTERF1, MTERF2, MTERF3,
MTERF4, MTF1, MTF2, MTFMT, MTFP1, MTFR1, MTFR1L, MTFR2, MTG1, MTG2, MTHFD1, MTHFD1L, MTHFD2L, MTHFR, MTHFS, MTHFSD, MTIF2, MTIF3, MTLN, MTMR1, MTMR10, MTMR12, MTMR14, MTMR2, MTMR3,
MTMR4, MTMR9, MTNAP1, MTO1, MTOR, MTPAP, MTPN, MTR, MTRES1, MTREX, MTRF1L, MTRFR, MTRR, MTSS1, MTSS2, MTTP, MTURN, MTUS1, MTUS2, MTX1, MTX2, MUC1, MUC12, MUC17, MUC19,
MUC2, MUC3A, MUC4, MUC5B, MUC6, MUL1, MUS81, MUTYH, MVB12A, MVB12B, MVD, MVK, MX1, MX2, MXD1, MXD3, MXD4, MXI1, MXRA5, MXRA7, MXRA8, MYADM, MYB, MYBBP1A, MYBL1,
MYBL2, MYBPC2, MYC, MYCBP, MYCBP2, MYCBPAP, MYCL, MYCN, MYD88, MYDGF, MYEF2, MYG1, MYH10, MYH11, MYH9, MYL11, MYL12A, MYL12B, MYL3, MYL5, MYL6, MYL6B, MYL9, MYLIP, MYLK,
MYLK3, MYNN, MYO10, MYO15A, MYO15B, MYO18A, MYO19, MYO1A, MYO1B, MYO1C, MYO1E, MYO1F, MYO1G, MYO3A, MYO5A, MYO5B, MYO5C, MYO6, MYO7A, MYO7B, MYO9A, MYO9B, MYOCD, MYOF, MYOM2,
MYOM3, MYORG, MYOZ3, MYPOP, MYRF, MYRIP, MYSM1, MYT1L, MYZAP, MZB1, MZF1, MZT1, MZT2A, MZT2B, N4BP2, N4BP2L1, N4BP2L2, N4BP3, NAA10, NAA15, NAA20, NAA25, NAA30, NAA35, NAA38,
NAA40, NAA50, NAA60, NAA80, NAAA, NAALAD2, NAALADL1, NAALADL2, NAB1, NAB2, NABP1, NABP2, NACA, NACAD, NACC1, NACC2, NADK, NADK2, NADSYN1, NAE1, NAGA, NAGK, NAGLU, NAGPA, NAGS,
NAIF1, NALCN, NALF1, NALF2, NAMPT, NANOS1, NANOS3, NANP, NANS, NAP1L1, NAP1L3, NAP1L4, NAPA, NAPB, NAPEPLD, NAPG, NAPRT, NAPSA, NARF, NARS1, NARS2, NASP, NAT10, NAT14, NAT16,
NAT9, NATD1, NAV1, NAV2, NAV3, NAXD, NAXE, NBAS, NBDY, NBEA, NBEAL1, NBEAL2, NBL1, NBN, NBPF1, NBPF11, NBPF12, NBPF15, NBPF19, NBPF26, NBPF3, NBPF9, NBR1, NCALD, NCAM1,
NCAM2, NCAN, NCAPD2, NCAPD3, NCAPG, NCAPG2, NCAPH, NCAPH2, NCBP1, NCBP2, NCBP2AS2, NCBP3, NCCRP1, NCDN, NCEH1, NCF4, NCK1, NCK2, NCKAP1, NCKAP5, NCKAP5L, NCKIPSD, NCLN, NCMAP, NCOA1,
NCOA2, NCOA3, NCOA4, NCOA5, NCOA6, NCOA7, NCOR1, NCOR2, NCR1, NCR3LG1, NCS1, NCSTN, NDC1, NDC80, NDE1, NDEL1, NDFIP2, NDN, NDNF, NDOR1, NDRG1, NDRG2, NDRG3, NDRG4, NDST1,
NDST2, NDST3, NDST4, NDUFA1, NDUFA10, NDUFA11, NDUFA12, NDUFA13, NDUFA2, NDUFA3, NDUFA5, NDUFA6, NDUFA7, NDUFA9, NDUFAB1, NDUFAF1, NDUFAF2, NDUFAF3, NDUFAF4, NDUFAF5, NDUFAF6, NDUFAF7, NDUFAF8, NDUFB1, NDUFB10,
NDUFB11, NDUFB2, NDUFB3, NDUFB5, NDUFB6, NDUFB7, NDUFB8, NDUFB9, NDUFC1, NDUFC2, NDUFC2-KCTD14, NDUFS1, NDUFS2, NDUFS3, NDUFS4, NDUFS5, NDUFS6, NDUFS7, NDUFS8, NDUFV1, NDUFV2, NDUFV3, NEBL, NECAB1, NECAB2,
NECAB3, NECAP1, NECAP2, NECTIN1, NECTIN2, NECTIN3, NECTIN4, NEDD1, NEDD4, NEDD4L, NEDD9, NEFH, NEFL, NEFM, NEGR1, NEIL1, NEIL2, NEIL3, NEK1, NEK10, NEK11, NEK2, NEK4, NEK5, NEK6,
NEK7, NEK8, NEK9, NELFA, NELFB, NELFCD, NELFE, NELL1, NELL2, NEMF, NEMP1, NEMP2, NENF, NEO1, NET1, NETO1, NETO2, NEU1, NEU3, NEU4, NEURL1, NEURL1B, NEURL2, NEURL3, NEURL4,
NEUROD1, NEUROG1, NEUROG2, NEUROG3, NEXN, NF1, NF2, NFAM1, NFASC, NFAT5, NFATC1, NFATC2, NFATC2IP, NFATC3, NFATC4, NFE2, NFE2L1, NFE2L2, NFE2L3, NFIA, NFIB, NFIC, NFIL3, NFIX, NFKB1,
NFKB2, NFKBIA, NFKBIB, NFKBID, NFKBIE, NFKBIZ, NFRKB, NFS1, NFU1, NFX1, NFXL1, NFYA, NFYB, NFYC, NGDN, NGEF, NGF, NGFR, NGLY1, NGRN, NHEJ1, NHERF1, NHERF2, NHLRC1, NHLRC2,
NHLRC3, NHLRC4, NHP2, NHS, NHSL1, NHSL2, NHSL3, NIBAN1, NIBAN2, NIBAN3, NICN1, NICOL1, NID1, NID2, NIF3L1, NIFK, NIM1K, NIN, NINJ1, NINJ2, NINL, NIP7, NIPA1, NIPA2, NIPAL1,
NIPAL2, NIPAL3, NIPAL4, NIPBL, NIPSNAP1, NIPSNAP2, NIPSNAP3A, NIPSNAP3B, NISCH, NIT1, NIT2, NKAIN1, NKAIN2, NKAIN3, NKAIN4, NKAPD1, NKAPL, NKD1, NKD2, NKIRAS1, NKIRAS2, NKPD1, NKRF, NKTR, NKX1-1,
NKX1-2, NKX2-1, NKX2-2, NKX2-3, NKX2-5, NKX2-6, NKX2-8, NKX3-1, NKX3-2, NKX6-1, NKX6-2, NKX6-3, NLE1, NLGN1, NLGN2, NLGN4X, NLGN4Y, NLK, NLN, NLRC3, NLRC5, NLRP1, NLRP14, NLRP3, NLRX1,
NMB, NMD3, NME1, NME2, NME3, NME4, NME5, NME6, NME7, NME9, NMNAT1, NMNAT3, NMRAL1, NMRK1, NMRK2, NMT1, NMT2, NMU, NMUR1, NNT, NOAZFP, NOB1, NOC2L, NOC3L, NOC4L,
NOCT, NOD1, NOD2, NODAL, NOG, NOL10, NOL11, NOL12, NOL3, NOL4, NOL4L, NOL6, NOL7, NOL8, NOL9, NOLC1, NOM1, NONO, NOP14, NOP16, NOP2, NOP53, NOP56, NOP58, NOP9,
NOPCHAP1, NOS1AP, NOS3, NOSIP, NOTCH1, NOTCH2NLA, NOTCH3, NOTCH4, NOTO, NOTUM, NOVA1, NOVA2, NOX4, NOX5, NOXA1, NOXO1, NPAP1, NPAS1, NPAS2, NPAS3, NPAT, NPB, NPBWR2, NPC1, NPC2,
NPDC1, NPEPL1, NPEPPS, NPFFR1, NPFFR2, NPHP1, NPHP3, NPHP4, NPHS1, NPHS2, NPIPB2, NPL, NPLOC4, NPM1, NPM2, NPM3, NPNT, NPPB, NPPC, NPR1, NPR2, NPR3, NPRL2, NPRL3, NPTN,
NPTX1, NPTX2, NPTXR, NPW, NPY, NPY1R, NPY2R, NPY5R, NQO1, NQO2, NR0B1, NR1D1, NR1D2, NR1H2, NR1H3, NR1I2, NR2C1, NR2C2, NR2C2AP, NR2E1, NR2F1, NR2F2, NR2F6, NR3C1, NR3C2,
NR4A1, NR4A2, NR4A3, NR5A1, NR5A2, NR6A1, NRARP, NRAS, NRBP1, NRBP2, NRCAM, NRDC, NRDE2, NREP, NRF1, NRG1, NRG2, NRG3, NRG4, NRGN, NRIP1, NRIP2, NRIP3, NRK, NRL,
NRM, NRN1, NRP1, NRP2, NRROS, NRSN1, NRSN2, NRXN1, NRXN2, NRXN3, NSA2, NSD1, NSD2, NSD3, NSDHL, NSFL1C, NSG1, NSG2, NSL1, NSMAF, NSMCE1, NSMCE2, NSMCE3, NSMCE4A, NSMF,
NSRP1, NSUN2, NSUN3, NSUN4, NSUN5, NSUN6, NSUN7, NT5C, NT5C1A, NT5C2, NT5C3A, NT5C3B, NT5DC1, NT5DC2, NT5DC3, NT5DC4, NT5E, NT5M, NTAN1, NTAQ1, NTF3, NTF4, NTHL1, NTM, NTMT1,
NTN1, NTN3, NTN4, NTNG1, NTNG2, NTPCR, NTRK1, NTRK2, NTRK3, NTSR1, NTSR2, NUB1, NUBP1, NUBP2, NUBPL, NUCB1, NUCB2, NUCLEOLIN, NUDC, NUDCD1, NUDCD2, NUDCD3, NUDT1, NUDT10, NUDT11,
NUDT12, NUDT14, NUDT16L1, NUDT17, NUDT18, NUDT19, NUDT2, NUDT21, NUDT22, NUDT3, NUDT4, NUDT4B, NUDT5, NUDT6, NUDT7, NUDT8, NUDT9, NUF2, NUFIP1, NUFIP2, NUMA1, NUMB, NUMBL, NUP133, NUP153,
NUP155, NUP160, NUP188, NUP210, NUP214, NUP37, NUP42, NUP43, NUP50, NUP54, NUP58, NUP62, NUP62CL, NUP85, NUP88, NUP93, NUP98, NUS1, NUSAP1, NUTF2, NUTM1, NVL, NWD2, NXF1, NXN,
NXNL2, NXPE3, NXPH1, NXPH2, NXPH3, NXPH4, NXT1, NXT2, NYAP1, NYNRIN, OAF, OARD1, OAS3, OASL, OAT, OAZ1, OAZ2, OAZ3, OBI1, OBSCN, OBSCN-AS1, OBSL1, OCA2, OCC1, OCEL1,
OCIAD1, OCIAD2, OCLN, OCRL, ODAD1, ODAD2, ODAD3, ODAD4, ODC1, ODF2, ODF2L, ODR4, OFD1, OGA, OGDH, OGDHL, OGFOD1, OGFOD2, OGFOD3, OGFR, OGFRL1, OGG1, OGT, OIP5, OLA1,
OLFM1, OLFM2, OLFM3, OLFML2A, OLFML2B, OLIG1, OLIG2, ONECUT1, ONECUT2, OOEP, OPA1, OPA3, OPCML, OPHN1, OPLAH, OPN3, OPRD1, OPRK1, OPRL1, OPRM1, OPTN, OR2I1, OR4L1, ORAI1, ORAI2,
ORAI3, ORC1, ORC2, ORC3, ORC4, ORC5, ORC6, ORMDL1, ORMDL3, OS9, OSBP2, OSBPL10, OSBPL11, OSBPL1A, OSBPL2, OSBPL3, OSBPL5, OSBPL6, OSBPL7, OSBPL8, OSBPL9, OSCAR, OSCP1, OSER1, OSGEP,
OSGEPL1, OSGIN1, OSGIN2, OSM, OSMR, OSR1, OSR2, OST4, OSTC, OSTF1, OSTM1, OTOP1, OTOP2, OTOP3, OTP, OTUB1, OTUD1, OTUD3, OTUD4, OTUD5, OTUD6B, OTUD7A, OTUD7B, OTULIN, OTULINL,
OTX1, OTX2, OVCA2, OVOL1, OVOL2, OXA1L, OXCT1, OXCT2, OXGR1, OXLD1, OXNAD1, OXR1, OXSM, OXSR1, OXT, OXTR, P2RX1, P2RX2, P2RX4, P2RX5, P2RX6, P2RY2, P2RY6, P2RY8, P3H1,
P3H2, P3H3, P3H4, P4HA1, P4HA2, P4HA3, P4HB, P4HTM, PA2G4, PAAF1, PAAT, PABIR1, PABIR2, PABPC1, PABPC1L, PABPC4, PABPC5, PABPN1, PABPN1L, PACC1, PACRG, PACRGL, PACS1, PACS2, PACSIN1,
PACSIN2, PACSIN3, PADI2, PADI4, PAF1, PAFAH1B1, PAFAH1B2, PAFAH1B3, PAFAH2, PAG1, PAGR1, PAH, PAICS, PAIP1, PAIP2, PAK1, PAK1IP1, PAK2, PAK3, PAK4, PAK5, PAK6, PALB2, PALD1, PALLD,
PALM, PALM2AKAP2, PALM3, PALS1, PALS2, PAM, PAM16, PAMR1, PAN2, PAN3, PANK1, PANK2, PANK3, PANK4, PANX1, PANX2, PAOX, PAPLN, PAPOLA, PAPOLB, PAPOLG, PAPSS1, PAPSS2, PAQR3, PAQR4,
PAQR5, PAQR8, PAQR9, PARD3, PARD3B, PARD6A, PARD6B, PARD6G, PARG, PARK7, PARL, PARN, PARP1, PARP10, PARP11, PARP12, PARP14, PARP15, PARP16, PARP2, PARP3, PARP4, PARP6, PARP8, PARP9,
PARPBP, PARVA, PARVB, PARVG, PASK, PATJ, PATL1, PATL2, PATZ1, PAWR, PAX1, PAX2, PAX3, PAX5, PAX6, PAX7, PAX8, PAX9, PAXBP1, PAXIP1, PAXX, PBK, PBRM1, PBX1, PBX2,
PBX3, PBX4, PBXIP1, PC, PCBD1, PCBD2, PCBP1, PCBP2, PCBP3, PCBP4, PCCA, PCCB, PCDH1, PCDH10, PCDH15, PCDH17, PCDH19, PCDH7, PCDH8, PCDH9, PCDHAC1, PCDHGA11, PCDHGB2, PCDHGB6, PCDHGB7,
PCDHGC3, PCDHGC4, PCED1A, PCED1B, PCF11, PCGF1, PCGF2, PCGF3, PCGF5, PCGF6, PCID2, PCIF1, PCK2, PCLAF, PCLO, PCM1, PCMT1, PCMTD1, PCMTD2, PCNA, PCNP, PCNT, PCNX1, PCNX2, PCNX3,
PCNX4, PCOLCE, PCOLCE2, PCP4, PCSK1, PCSK1N, PCSK2, PCSK4, PCSK5, PCSK6, PCSK7, PCSK9, PCTP, PCYOX1, PCYOX1L, PCYT1A, PCYT2, PDAP1, PDCD10, PDCD11, PDCD2, PDCD2L, PDCD4, PDCD5, PDCD6,
PDCD6IP, PDCL3, PDE10A, PDE11A, PDE12, PDE1A, PDE1B, PDE1C, PDE2A, PDE3A, PDE3B, PDE4A, PDE4B, PDE4C, PDE4D, PDE4DIP, PDE5A, PDE6B, PDE6D, PDE7A, PDE7B, PDE8A, PDE8B, PDE9A, PDF,
PDGFA, PDGFB, PDGFC, PDGFD, PDGFRA, PDGFRB, PDGFRL, PDHA1, PDHA2, PDHB, PDHX, PDIA3, PDIA4, PDIA5, PDIA6, PDIK1L, PDK1, PDK2, PDK3, PDK4, PDLIM1, PDLIM2, PDLIM3, PDLIM4, PDLIM5,
PDLIM7, PDP1, PDP2, PDPK1, PDPN, PDPR, PDS5A, PDS5B, PDSS1, PDSS2, PDX1, PDXDC1, PDXK, PDXP, PDZD11, PDZD2, PDZD4, PDZD7, PDZD8, PDZD9, PDZRN4, PEA15, PEAK1, PEAK3, PEAR1,
PEBP4, PECAM1, PECR, PEDS1, PEDS1-UBE2V1, PEF1, PEG10, PEG3, PELI2, PELI3, PELO, PELP1, PEMT, PENK, PEPD, PER1, PER2, PER3, PERM1, PERP, PES1, PET100, PET117, PEX1, PEX10,
PEX11A, PEX11B, PEX11G, PEX12, PEX13, PEX14, PEX16, PEX19, PEX2, PEX26, PEX3, PEX39, PEX5, PEX5L, PEX6, PEX7, PFAS, PFDN1, PFDN2, PFDN4, PFDN5, PFDN6, PFKFB2, PFKFB3, PFKFB4,
PFKL, PFKM, PFKP, PFN1, PFN2, PFN3, PFN4, PGAM1, PGAM5, PGAP1, PGAP2, PGAP3, PGAP4, PGAP6, PGBD1, PGBD2, PGBD3, PGBD4, PGBD5, PGCKA1, PGD, PGF, PGGHG, PGGT1B, PGK1,
PGLS, PGLYRP1, PGM1, PGM2, PGM2L1, PGM3, PGM5, PGP, PGPEP1, PGR, PGRMC1, PGRMC2, PGS1, PHACTR2, PHACTR3, PHACTR4, PHAF1, PHB1, PHC1, PHC2, PHETA2, PHF1, PHF10, PHF11, PHF12,
PHF13, PHF19, PHF2, PHF20, PHF20L1, PHF21A, PHF21B, PHF23, PHF24, PHF3, PHF5A, PHF6, PHF7, PHF8, PHIP, PHKA1, PHKA2, PHKB, PHKG2, PHLDA1, PHLDA2, PHLDA3, PHLDB1, PHLDB2, PHLDB3,
PHLPP1, PHLPP2, PHOSPHO1, PHOSPHO2, PHOX2A, PHOX2B, PHPT1, PHRF1, PHTF1, PHTF2, PHYH, PHYHD1, PHYHIP, PHYHIPL, PHYKPL, PI16, PI4KA, PI4KB, PIANP, PIAS1, PIAS2, PIAS3, PIAS4, PIBF1, PICALM,
PICK1, PID1, PIDD1, PIERCE1, PIERCE2, PIEZO1, PIEZO2, PIF1, PIGA, PIGB, PIGBOS1, PIGC, PIGG, PIGH, PIGL, PIGM, PIGN, PIGO, PIGP, PIGQ, PIGS, PIGT, PIGU, PIGV, PIGW,
PIGX, PIGZ, PIH1D1, PIH1D2, PIK3AP1, PIK3C2A, PIK3C2B, PIK3C3, PIK3CA, PIK3CB, PIK3CD, PIK3IP1, PIK3R1, PIK3R2, PIK3R3, PIK3R4, PIK3R5, PIK3R6, PIKFYVE, PIM1, PIM3, PIMREG, PIN1, PIN4, PINK1,
PINLYP, PINX1, PIP4K2A, PIP4K2B, PIP4K2C, PIP4P1, PIP4P2, PIP5K1A, PIP5K1B, PIP5K1C, PIP5KL1, PIPOX, PIR, PISD, PITHD1, PITPNA, PITPNB, PITPNC1, PITPNM1, PITPNM2, PITPNM3, PITRM1, PITX1, PITX2, PITX3,
PIWIL1, PIWIL3, PIWIL4, PJA2, PJVK, PKD1, PKD2, PKD2L2, PKDCC, PKHD1L1, PKIA, PKIB, PKIG, PKM, PKMYT1, PKN1, PKN2, PKN3, PKNOX1, PKNOX2, PKP1, PKP2, PKP3, PKP4, PLA2G12A,
PLA2G15, PLA2G2D, PLA2G4B, PLA2G4C, PLA2G4D, PLA2G6, PLA2G7, PLA2R1, PLAA, PLAAT1, PLAAT3, PLAAT4, PLAAT5, PLAC8, PLAC9, PLAG1, PLAGL1, PLAGL2, PLAT, PLAU, PLAUR, PLBD1, PLBD2, PLCB1, PLCB2,
PLCB3, PLCB4, PLCD1, PLCD3, PLCG1, PLCG2, PLCH1, PLCH2, PLCL1, PLCL2, PLCXD1, PLCXD2, PLD1, PLD2, PLD3, PLD4, PLD5, PLD6, PLEC, PLEK2, PLEKHA1, PLEKHA2, PLEKHA3, PLEKHA4, PLEKHA5,
PLEKHA6, PLEKHA7, PLEKHA8, PLEKHB1, PLEKHB2, PLEKHD1, PLEKHF1, PLEKHF2, PLEKHG1, PLEKHG2, PLEKHG3, PLEKHG4, PLEKHG4B, PLEKHG5, PLEKHG6, PLEKHH1, PLEKHH2, PLEKHH3, PLEKHJ1, PLEKHM1, PLEKHM2, PLEKHM3, PLEKHN1, PLEKHO1, PLEKHO2,
PLGRKT, PLIN2, PLIN3, PLIN5, PLK1, PLK2, PLK3, PLK4, PLK5, PLLP, PLOD1, PLOD2, PLOD3, PLP2, PLPBP, PLPP1, PLPP2, PLPP3, PLPP4, PLPP5, PLPP6, PLPP7, PLPPR1, PLPPR2, PLPPR3,
PLPPR4, PLPPR5, PLRG1, PLS1, PLS3, PLSCR1, PLSCR2, PLSCR3, PLSCR4, PLTP, PLVAP, PLXDC1, PLXDC2, PLXNA1, PLXNA2, PLXNA3, PLXNA4, PLXNB1, PLXNB2, PLXNB3, PLXNC1, PLXND1, PM20D1, PM20D2, PMAIP1,
PMEL, PMEPA1, PMF1, PML, PMM1, PMM2, PMP22, PMPCA, PMPCB, PMS1, PMS2, PMVK, PNCK, PNISR, PNKD, PNKP, PNMA1, PNMA2, PNMA3, PNMA8A, PNMA8C, PNMT, PNN, PNO1, PNP,
PNPLA1, PNPLA2, PNPLA3, PNPLA4, PNPLA5, PNPLA6, PNPLA7, PNPLA8, PNPO, PNPT1, PNRC1, PNRC2, POC1A, POC1B, POC5, PODN, PODNL1, PODXL, PODXL2, POFUT1, POFUT2, POFUT3, POFUT4, POGK, POGLUT1,
POGLUT2, POGLUT3, POGZ, POLA1, POLA2, POLB, POLD1, POLD2, POLD3, POLD4, POLDIP2, POLDIP3, POLE, POLE2, POLE3, POLE4, POLG, POLG2, POLH, POLI, POLK, POLL, POLM, POLN, POLR1A,
POLR1B, POLR1C, POLR1D, POLR1E, POLR1G, POLR1H, POLR2A, POLR2B, POLR2C, POLR2D, POLR2E, POLR2F, POLR2G, POLR2H, POLR2I, POLR2J, POLR2J2, POLR2J3, POLR2K, POLR2L, POLR2M, POLR3A, POLR3B, POLR3C, POLR3D,
POLR3E, POLR3F, POLR3G, POLR3GL, POLR3H, POLR3K, POLRMT, POM121, POM121C, POM121L2, POMC, POMGNT1, POMGNT2, POMK, POMP, POMT1, POMT2, POMZP3, PON1, PON2, PON3, POP1, POP4, POP5, POP7,
POPDC1, POPDC3, POR, PORCN, POT1, POU2AF1, POU2AF3, POU2F1, POU2F2, POU2F3, POU3F1, POU3F2, POU3F3, POU4F1, POU4F2, POU4F3, POU5F1, POU6F1, PPA1, PPA2, PPAN, PPARA, PPARD, PPARG, PPARGC1B,
PPAT, PPCDC, PPCS, PPDPF, PPEF1, PPFIA1, PPFIA2, PPFIA3, PPFIA4, PPFIBP1, PPFIBP2, PPHLN1, PPIA, PPIB, PPIC, PPID, PPIE, PPIF, PPIG, PPIH, PPIL2, PPIL3, PPIL4, PPIL6, PPIP5K2,
PPL, PPM1A, PPM1B, PPM1D, PPM1F, PPM1G, PPM1H, PPM1J, PPM1K, PPM1L, PPM1M, PPM1N, PPME1, PPOX, PPP1CA, PPP1CB, PPP1CC, PPP1R10, PPP1R11, PPP1R12A, PPP1R12C, PPP1R13B, PPP1R13L, PPP1R14A, PPP1R14B,
PPP1R14C, PPP1R15A, PPP1R15B, PPP1R16A, PPP1R16B, PPP1R18, PPP1R1A, PPP1R1B, PPP1R1C, PPP1R2, PPP1R21, PPP1R26, PPP1R27, PPP1R2B, PPP1R35, PPP1R36, PPP1R37, PPP1R3B, PPP1R3C, PPP1R3D, PPP1R3E, PPP1R3F, PPP1R3G, PPP1R42, PPP1R7,
PPP1R8, PPP1R9A, PPP1R9B, PPP2CA, PPP2CB, PPP2R1A, PPP2R1B, PPP2R2A, PPP2R2B, PPP2R2C, PPP2R2D, PPP2R3A, PPP2R3B, PPP2R3C, PPP2R5A, PPP2R5B, PPP2R5C, PPP2R5D, PPP2R5E, PPP3CA, PPP3CB, PPP3CC, PPP3R1, PPP4C, PPP4R1,
PPP4R2, PPP4R3A, PPP4R3B, PPP4R4, PPP5C, PPP5D1P, PPP6C, PPP6R1, PPP6R2, PPP6R3, PPRC1, PPT1, PPT2, PPTC7, PPWD1, PQBP1, PRAC1, PRAC2, PRADC1, PRAF2, PRAG1, PRAM1, PRAME, PRC1, PRCC,
PRCD, PRCP, PRDM1, PRDM10, PRDM11, PRDM12, PRDM13, PRDM14, PRDM15, PRDM16, PRDM2, PRDM4, PRDM5, PRDM6, PRDM8, PRDM9, PRDX1, PRDX2, PRDX4, PRDX5, PRDX6, PREB, PRELID1, PRELID2, PRELID3A,
PRELID3B, PREP, PREPL, PREX1, PREX2, PRF1, PRH1, PRICKLE1, PRICKLE2, PRICKLE3, PRICKLE4, PRIM1, PRIM2, PRIMA1, PRIMPOL, PRKAA1, PRKAA2, PRKAB1, PRKAB2, PRKACA, PRKACB, PRKAG1, PRKAG2, PRKAR1A, PRKAR1B,
PRKAR2B, PRKCA, PRKCB, PRKCD, PRKCE, PRKCG, PRKCH, PRKCQ, PRKCSH, PRKCZ, PRKD1, PRKD2, PRKD3, PRKDC, PRKG1, PRKG2, PRKRA, PRKRIP1, PRKX, PRLR, PRMT1, PRMT2, PRMT2IP, PRMT3, PRMT5,
PRMT7, PRMT8, PRMT9, PRND, PRNP, PROC, PROCA1, PROCR, PROK2, PROKR1, PROM1, PRORP, PROS1, PROSER1, PROSER2, PROSER3, PROX1, PRP4K, PRPF18, PRPF19, PRPF3, PRPF31, PRPF38A, PRPF38B, PRPF39,
PRPF4, PRPF40A, PRPF40B, PRPF6, PRPF8, PRPH, PRPS1, PRPS2, PRPSAP1, PRPSAP2, PRR11, PRR12, PRR14, PRR14L, PRR15, PRR16, PRR18, PRR19, PRR23C, PRR29, PRR3, PRR34, PRR35, PRR36, PRR4,
PRR5, PRR5-ARHGAP8, PRR5L, PRR7, PRRC1, PRRC2A, PRRC2B, PRRC2C, PRRG1, PRRG3, PRRG4, PRRT1, PRRT2, PRRT3, PRRT4, PRRX1, PRRX2, PRSS12, PRSS16, PRSS21, PRSS22, PRSS23, PRSS27, PRSS3, PRSS35,
PRSS36, PRSS41, PRSS45P, PRSS50, PRSS55, PRSS56, PRSS57, PRTFDC1, PRTG, PRTN3, PRUNE1, PRUNE2, PRX, PRXL2A, PRXL2B, PRXL2C, PSAP, PSAT1, PSCA, PSD, PSD2, PSD3, PSD4, PSEN1, PSEN2,
PSENEN, PSIP1, PSKH1, PSKH2, PSMA1, PSMA2, PSMA3, PSMA4, PSMA5, PSMA7, PSMA8, PSMB1, PSMB10, PSMB3, PSMB4, PSMB5, PSMB7, PSMB8, PSMB9, PSMC2, PSMC3, PSMC3IP, PSMC4, PSMC5, PSMC6,
PSMD1, PSMD10, PSMD11, PSMD12, PSMD13, PSMD14, PSMD2, PSMD3, PSMD4, PSMD5, PSMD6, PSMD8, PSMD9, PSME1, PSME2, PSME3, PSME3IP1, PSME4, PSMF1, PSMG1, PSMG2, PSMG3, PSMG4, PSORS1C1, PSPH,
PSRC1, PSTK, PSTPIP1, PSTPIP2, PTAR1, PTBP1, PTBP2, PTBP3, PTCD1, PTCD2, PTCD3, PTCH1, PTCH2, PTCHD1, PTCHD4, PTDSS1, PTDSS2, PTEN, PTER, PTF1A, PTGDR, PTGDR2, PTGDS, PTGER1, PTGER2,
PTGER3, PTGER4, PTGES, PTGES2, PTGES3, PTGES3L, PTGFR, PTGFRN, PTGIR, PTGIS, PTGR1, PTGR2, PTGR3, PTGS1, PTGS2, PTH1R, PTH2R, PTHLH, PTK2, PTK2B, PTK6, PTK7, PTMA, PTMS, PTOV1,
PTP4A1, PTP4A2, PTP4A3, PTPA, PTPDC1, PTPMT1, PTPN1, PTPN11, PTPN12, PTPN13, PTPN14, PTPN18, PTPN2, PTPN21, PTPN23, PTPN3, PTPN4, PTPN5, PTPN6, PTPN7, PTPN9, PTPRA, PTPRB, PTPRCAP, PTPRD,
PTPRE, PTPRF, PTPRG, PTPRH, PTPRJ, PTPRK, PTPRM, PTPRN, PTPRN2, PTPRO, PTPRS, PTPRT, PTPRU, PTPRZ1, PTRH1, PTRHD1, PTS, PTTG1, PTTG1IP, PTX4, PUDP, PUF60, PUM1, PUM2, PURA,
PURB, PURG, PUS1, PUS10, PUS3, PUS7, PUS7L, PUSL1, PVALB, PVALEF, PVR, PWP1, PWWP2A, PWWP2B, PWWP3A, PXDC1, PXDN, PXK, PXMP2, PXMP4, PXN, PXT1, PXYLP1, PYCARD, PYCR1,
PYCR2, PYCR3, PYDC1, PYGB, PYGL, PYGM, PYGO1, PYGO2, PYM1, PYROXD1, PYROXD2, PYURF, PYY, QARS1, QDPR, QKI, QNG1, QPCT, QPCTL, QRFP, QRFPR, QRICH1, QRSL1, QSER1, QSOX1,
QSOX2, QTGAL, QTMAN, QTRT1, QTRT2, R3HCC1, R3HDM1, R3HDM2, R3HDM4, RAB10, RAB11A, RAB11B, RAB11FIP2, RAB11FIP3, RAB11FIP4, RAB11FIP5, RAB12, RAB13, RAB15, RAB17, RAB18, RAB19, RAB1A, RAB1B, RAB20,
RAB21, RAB22A, RAB23, RAB24, RAB26, RAB27A, RAB27B, RAB28, RAB29, RAB2A, RAB2B, RAB30, RAB31, RAB32, RAB33A, RAB33B, RAB34, RAB35, RAB37, RAB38, RAB3A, RAB3C, RAB3GAP1, RAB3GAP2, RAB3IL1,
RAB3IP, RAB40B, RAB40C, RAB42, RAB43, RAB4A, RAB4B, RAB5A, RAB5B, RAB5C, RAB5IF, RAB6A, RAB6B, RAB7A, RAB8A, RAB8B, RAB9A, RAB9B, RABAC1, RABEP1, RABEP2, RABEPK, RABGAP1, RABGAP1L, RABGEF1,
RABGGTA, RABGGTB, RABIF, RABL2A, RABL2B, RABL3, RABL6, RAC1, RAC3, RACGAP1, RACK1, RAD1, RAD17, RAD18, RAD21, RAD21L1, RAD23A, RAD23B, RAD50, RAD51, RAD51AP1, RAD51AP2, RAD51B, RAD51C, RAD51D,
RAD52, RAD54B, RAD54L, RAD9A, RAD9B, RADIL, RADX, RAE1, RAET1E, RAET1G, RAET1L, RAF1, RAG1, RAG2, RAI1, RAI14, RAI2, RALA, RALB, RALBP1, RALGAPA1, RALGAPA2, RALGAPB, RALGDS, RALGPS1,
RALGPS2, RALY, RALYL, RAMAC, RAMP1, RAMP2, RAMP3, RAN, RANBP1, RANBP10, RANBP17, RANBP2, RANBP3, RANBP3L, RANBP6, RANBP9, RANGAP1, RANGRF, RAP1A, RAP1B, RAP1GAP, RAP1GAP2, RAP1GDS1, RAP2A, RAP2B,
RAP2C, RAPGEF1, RAPGEF2, RAPGEF3, RAPGEF4, RAPGEF5, RAPGEF6, RAPGEFL1, RAPH1, RAPSN, RARA, RARB, RARG, RARRES1, RARRES2, RARS1, RARS2, RASA1, RASA2, RASA3, RASA4, RASAL1, RASAL2, RASAL3, RASD1,
RASD2, RASEF, RASGEF1A, RASGEF1B, RASGEF1C, RASGRF1, RASGRF2, RASGRP1, RASGRP2, RASGRP3, RASGRP4, RASIP1, RASL10A, RASL10B, RASL11A, RASL11B, RASL12, RASSF1, RASSF10, RASSF2, RASSF3, RASSF4, RASSF5, RASSF6, RASSF7,
RASSF8, RAVER1, RAVER2, RAX, RB1, RB1CC1, RBAK, RBAK-RBAKDN, RBBP4, RBBP5, RBBP6, RBBP7, RBBP8, RBBP9, RBCK1, RBFA, RBFOX2, RBFOX3, RBIS, RBKS, RBL1, RBL2, RBM10, RBM11, RBM12,
RBM12B, RBM14, RBM15, RBM15B, RBM17, RBM18, RBM19, RBM20, RBM22, RBM23, RBM24, RBM25, RBM26, RBM27, RBM28, RBM3, RBM33, RBM34, RBM38, RBM39, RBM4, RBM42, RBM43, RBM45, RBM46,
RBM47, RBM48, RBM4B, RBM5, RBM6, RBM7, RBM8A, RBMS1, RBMS3, RBMX, RBMX2, RBMXL1, RBP1, RBP4, RBP5, RBP7, RBPJ, RBPJL, RBPMS, RBPMS2, RBSN, RBX1, RC3H1, RC3H2, RCAN1,
RCAN2, RCAN3, RCBTB1, RCBTB2, RCC1, RCC1L, RCC2, RCCD1, RCE1, RCHY1, RCL1, RCN1, RCN2, RCN3, RCOR1, RCOR2, RCOR3, RCSD1, RCVRN, RDH10, RDH11, RDH13, RDH14, RDM1, RDX,
REC8, RECK, RECQL, RECQL4, RECQL5, REEP1, REEP2, REEP3, REEP4, REEP5, REEP6, REL, RELA, RELCH, RELL1, RELL2, RELN, RELT, REM1, REN, RENBP, REPIN1, REPS1, REPS2, RER1,
RERE, RERG, RESF1, REST, RET, RETN, RETREG1, RETREG2, RETREG3, RETSAT, REV1, REV3L, REX1BD, REXO1, REXO2, REXO4, REXO5, RFC1, RFC2, RFC3, RFC4, RFESD, RFFL, RFK, RFLNA,
RFNG, RFPL2, RFT1, RFTN1, RFWD3, RFX1, RFX2, RFX3, RFX4, RFX5, RFX6, RFX7, RFX8, RFXANK, RFXAP, RGCC, RGL1, RGL2, RGL3, RGL4, RGMA, RGMB, RGP1, RGPD8, RGS1,
RGS10, RGS11, RGS12, RGS14, RGS16, RGS17, RGS19, RGS2, RGS20, RGS22, RGS3, RGS4, RGS5, RGS6, RGS7, RGS7BP, RGS8, RGS9, RGS9BP, RHBDD1, RHBDD2, RHBDD3, RHBDF1, RHBDF2, RHBDL1,
RHBDL2, RHBDL3, RHBG, RHCE, RHCG, RHEB, RHEBL1, RHEX, RHNO1, RHOA, RHOB, RHOBTB1, RHOBTB2, RHOBTB3, RHOC, RHOD, RHOF, RHOG, RHOQ, RHOT1, RHOT2, RHOU, RHOV, RHPN1, RHPN2,
RIBC1, RIBC2, RIC1, RIC3, RIC8A, RIC8B, RICTOR, RIDA, RIF1, RIGI, RIIAD1, RILP, RILPL1, RILPL2, RIMKLA, RIMKLB, RIMOC1, RIMS1, RIMS2, RIMS3, RIMS4, RIN1, RIN3, RING1, RINL,
RINT1, RIOK1, RIOK2, RIOK3, RIOX1, RIOX2, RIPK1, RIPK2, RIPK3, RIPK4, RIPOR1, RIPOR2, RIPOR3, RIPPLY2, RIPPLY3, RIT1, RITA1, RLF, RLIG1, RLIM, RLN1, RLN2, RLN3, RMC1, RMDN1,
RMDN2, RMDN3, RMI1, RMND1, RMND5A, RMND5B, RMP64, RNASE11, RNASE4, RNASEH1, RNASEH2A, RNASEH2B, RNASEH2C, RNASEK, RNASEK-C17orf49, RNASET2, RND1, RND2, RND3, RNF10, RNF103, RNF11, RNF111, RNF114, RNF115,
RNF121, RNF122, RNF123, RNF125, RNF126, RNF128, RNF13, RNF130, RNF135, RNF138, RNF139, RNF14, RNF141, RNF144A, RNF144B, RNF145, RNF146, RNF149, RNF150, RNF152, RNF157, RNF166, RNF167, RNF168, RNF170,
RNF175, RNF180, RNF181, RNF182, RNF185, RNF187, RNF19A, RNF19B, RNF2, RNF20, RNF207, RNF208, RNF212, RNF213, RNF214, RNF215, RNF216, RNF217, RNF220, RNF222, RNF223, RNF224, RNF225, RNF227, RNF24,
RNF25, RNF26, RNF31, RNF32, RNF34, RNF38, RNF39, RNF4, RNF40, RNF41, RNF44, RNF5, RNF6, RNF7, RNF8, RNFT1, RNFT2, RNGTT, RNH1, RNLS, RNMT, RNPC3, RNPEP, RNPEPL1, RNPS1,
RO60, ROBO1, ROBO2, ROBO3, ROBO4, ROCK1, ROCK2, ROGDI, ROM1, ROMO1, ROPN1L, ROR1, ROR2, RORA, RORB, RORC, RP1, RP2, RP9, RPA1, RPA2, RPA3, RPAIN, RPAP1, RPAP2,
RPAP3, RPE, RPF2, RPGR, RPGRIP1, RPGRIP1L, RPH3A, RPH3AL, RPIA, RPL10, RPL10A, RPL11, RPL12, RPL13, RPL13A, RPL14, RPL15, RPL17, RPL17-C18orf32, RPL18, RPL18A, RPL19, RPL21, RPL22, RPL22L1,
RPL23, RPL23A, RPL24, RPL26, RPL26L1, RPL27, RPL27A, RPL28, RPL29, RPL3, RPL30, RPL31, RPL32, RPL34, RPL35, RPL36, RPL36AL, RPL37, RPL37A, RPL38, RPL39, RPL39L, RPL3L, RPL4, RPL41,
RPL5, RPL6, RPL7, RPL7A, RPL7L1, RPL8, RPL9, RPLP0, RPLP1, RPLP2, RPN1, RPN2, RPP14, RPP21, RPP25, RPP25L, RPP30, RPP38, RPP40, RPRD1A, RPRD1B, RPRD2, RPRM, RPRML, RPS10,
RPS10-NUDT3, RPS11, RPS12, RPS13, RPS14, RPS15, RPS15A, RPS16, RPS17, RPS18, RPS19, RPS19BP1, RPS2, RPS20, RPS21, RPS23, RPS24, RPS25, RPS26, RPS27A, RPS27L, RPS28, RPS29, RPS3, RPS3A,
RPS4X, RPS5, RPS6, RPS6KA1, RPS6KA2, RPS6KA3, RPS6KA4, RPS6KA5, RPS6KA6, RPS6KB1, RPS6KB2, RPS6KL1, RPS7, RPS8, RPS9, RPSA, RPTOR, RPUSD1, RPUSD3, RPUSD4, RRAD, RRAGA, RRAGB, RRAGC, RRAGD,
RRAS, RRAS2, RRBP1, RREB1, RRM1, RRM2, RRM2B, RRN3, RRP1, RRP12, RRP15, RRP1B, RRP36, RRP7A, RRP8, RRP9, RRS1, RSAD1, RSAD2, RSBN1, RSBN1L, RSF1, RSL1D1, RSL24D1, RSPH1,
RSPH14, RSPH3, RSPH4A, RSPH6A, RSPO1, RSPO2, RSPO3, RSPO4, RSPRY1, RSRC1, RSRP1, RSU1, RTBDN, RTCA, RTEL1, RTEL1-TNFRSF6B, RTF1, RTF2, RTKN, RTKN2, RTL10, RTL5, RTL6, RTL8A, RTL8B,
RTL8C, RTN1, RTN2, RTN3, RTN4, RTN4IP1, RTN4R, RTN4RL1, RTN4RL2, RTP4, RTP5, RTRAF, RTTN, RUBCN, RUBCNL, RUFY1, RUFY2, RUFY3, RUFY4, RUMY1, RUMY2, RUMY4, RUNDC1, RUNDC3A, RUNDC3B,
RUNX1, RUNX1T1, RUNX2, RUNX3, RUSC1, RUSC2, RUSF1, RUVBL1, RUVBL2, RWDD1, RWDD2A, RWDD3, RWDD4, RXRA, RXRB, RXRG, RXYLT1, RYBP, RYK, RYR1, RYR2, RYR3, S100A1, S100A10, S100A11,
S100A13, S100A2, S100A4, S100A5, S100A6, S100B, S100PBP, S1PR1, S1PR2, S1PR3, S1PR4, S1PR5, SAAL1, SAC3D1, SACK1A, SACK1B, SACK1D, SACK1E, SACK1F, SACK1G, SACK1H, SACM1L, SACS, SAE1, SAFB,
SAFB2, SALL1, SALL2, SALL3, SALL4, SAMD10, SAMD11, SAMD12, SAMD13, SAMD14, SAMD15, SAMD3, SAMD4A, SAMD4B, SAMD5, SAMD8, SAMHD1, SAMM50, SAMTOR, SANBR, SAP130, SAP18, SAP25, SAP30, SAP30BP,
SAP30L, SAPCD2, SAR1A, SAR1B, SARAF, SARDH, SARM1, SARS1, SARS2, SART1, SART3, SASH1, SAT1, SAT2, SATB1, SATB2, SAV1, SAXO1, SAXO2, SAXO5, SAXO6, SAYSD1, SBDS, SBF1, SBF2,
SBK1, SBNO1, SBNO2, SBSPON, SC5D, SCAF1, SCAF11, SCAF4, SCAF8, SCAI, SCAMP1, SCAMP2, SCAMP3, SCAMP4, SCAMP5, SCAND1, SCAND3, SCAP, SCAPER, SCARA3, SCARA5, SCARB1, SCARB2, SCARF1, SCARF2,
SCCPDH, SCD, SCD5, SCFD1, SCFD2, SCG3, SCG5, SCGB3A1, SCGN, SCHIP1, SCIN, SCLT1, SCLY, SCMH1, SCML1, SCML2, SCML4, SCN1B, SCN3B, SCN4B, SCN5A, SCN8A, SCN9A, SCNN1A, SCNN1D,
SCNN1G, SCO1, SCO2, SCP2, SCPEP1, SCRIB, SCRN1, SCRN2, SCRN3, SCRT1, SCRT2, SCT, SCTR, SCUBE1, SCUBE2, SCUBE3, SCX, SCYL1, SCYL2, SDAD1, SDC1, SDC2, SDC3, SDC4, SDCBP,
SDCCAG8, SDE2, SDF2, SDF2L1, SDF4, SDHA, SDHAF1, SDHAF2, SDHAF3, SDHB, SDHC, SDHD, SDK1, SDK2, SDR16C5, SDR39U1, SDR42E1, SDS, SDSL, SEC11A, SEC11C, SEC13, SEC14L1, SEC14L2, SEC14L4,
SEC14L5, SEC16A, SEC22A, SEC22B, SEC22C, SEC23A, SEC23B, SEC23IP, SEC24A, SEC24B, SEC24C, SEC24D, SEC31A, SEC31B, SEC61A1, SEC61A2, SEC61B, SEC61G, SEC62, SEC63, SECISBP2, SECISBP2L, SECTM1, SEH1L, SEL1L2,
SEL1L3, SELENBP1, SELENOF, SELENOH, SELENOI, SELENOM, SELENON, SELENOO, SELENOS, SELENOT, SELENOV, SELENOW, SELPLG, SEM1, SEMA3A, SEMA3B, SEMA3C, SEMA3D, SEMA3E, SEMA3F, SEMA3G, SEMA4A, SEMA4B, SEMA4C, SEMA4D,
SEMA4F, SEMA4G, SEMA5A, SEMA5B, SEMA6A, SEMA6B, SEMA6C, SEMA6D, SEMA7A, SENP1, SENP3, SENP5, SENP6, SENP8, SEPHS1, SEPSECS, SEPTIN1, SEPTIN10, SEPTIN11, SEPTIN2, SEPTIN3, SEPTIN4, SEPTIN5, SEPTIN6, SEPTIN7,
SEPTIN8, SEPTIN9, SERAC1, SERBP1, SERF2, SERGEF, SERHL2, SERINC1, SERINC2, SERINC4, SERINC5, SERP1, SERP2, SERPINB1, SERPINB5, SERPINB6, SERPINB8, SERPINB9, SERPINE1, SERPINE2, SERPINF1, SERPING1, SERPINH1, SERPINI1, SERTAD2,
SERTAD3, SERTAD4, SERTM1, SESN1, SESN2, SESN3, SESTD1, SET, SETBP1, SETD1A, SETD1B, SETD2, SETD3, SETD4, SETD5, SETD6, SETD7, SETD9, SETDB1, SETDB2, SETMAR, SETX, SEZ6, SEZ6L, SEZ6L2,
SF1, SF3A1, SF3A2, SF3A3, SF3B1, SF3B2, SF3B3, SF3B4, SF3B5, SF3B6, SFI1, SFMBT1, SFMBT2, SFPQ, SFR1, SFRP2, SFRP4, SFRP5, SFSWAP, SFT2D1, SFT2D2, SFTA2, SFTA3, SFTPA1, SFTPC,
SFTPD, SFXN1, SFXN2, SFXN3, SFXN4, SFXN5, SGCA, SGCB, SGCE, SGF29, SGIP1, SGK1, SGK3, SGMS1, SGMS2, SGO1, SGO2, SGPL1, SGPP1, SGPP2, SGSH, SGSM1, SGSM2, SGSM3, SGTA,
SGTB, SH2B1, SH2B2, SH2B3, SH2D2A, SH2D3A, SH2D3C, SH2D4A, SH2D4B, SH2D5, SH2D6, SH2D7, SH3BGR, SH3BGRL2, SH3BGRL3, SH3BP1, SH3BP2, SH3BP4, SH3BP5, SH3BP5L, SH3D19, SH3GL1, SH3GL2, SH3GL3, SH3GLB1,
SH3GLB2, SH3KBP1, SH3PXD2A, SH3PXD2B, SH3RF1, SH3RF2, SH3RF3, SH3TC1, SH3TC2, SH3YL1, SHANK1, SHANK2, SHANK3, SHARPIN, SHB, SHBG, SHC1, SHC2, SHC4, SHCBP1, SHCBP1L, SHD, SHE, SHF, SHFL,
SHH, SHISA2, SHISA3, SHISA4, SHISA5, SHISA6, SHISA7, SHISA8, SHISA9, SHISAL2A, SHISAL2B, SHKBP1, SHLD1, SHLD2, SHLD3, SHMT1, SHMT2, SHOC2, SHOX, SHOX2, SHPK, SHPRH, SHQ1, SHROOM1, SHROOM2,
SHROOM3, SHROOM4, SHTN1, SIAE, SIAH1, SIAH2, SIAH3, SIDT1, SIDT2, SIGIRR, SIGLEC10, SIGLEC15, SIGMAR1, SIK2, SIK3, SIKE1, SIL1, SIM1, SIM2, SIMC1, SIN3A, SIN3B, SINHCAF, SIPA1, SIPA1L1,
SIPA1L3, SIRAL1, SIRAL2, SIRPA, SIRT1, SIRT2, SIRT3, SIRT5, SIRT6, SIRT7, SIVA1, SIX1, SIX2, SIX3, SIX4, SIX5, SIX6, SKA2, SKA3, SKAP1, SKAP2, SKI, SKIC2, SKIC3, SKIC8
